Organism: Aspergillus nidulans FGSC A4
Source: Gene Ontology annotations
Aspect: molecular function
Evidence codes: EXP inferred from experiment; IBA biological aspect of ancestor; IEA electronic annotation

Genes annotated directly (4):
- ANIA_01282 (putative Hsc70 cochaperone (SGT)): enables, IBA; IEA
- ANIA_01762 (LAMTOR1/MEH1 family protein): contributes to, IBA
- ANIA_05774 (ECM29 family proteasome component): enables, IBA; IEA
- bimC: enables, EXP PMID:14530265

Genes annotated directly: enables, IBA (16):
aspD aspC ANIA_08270 ANIA_01245 atg17 aspE ANIA_04965 ANIA_03022 aspA aspB ANIA_01058 fis1 ANIA_10057 ANIA_03909 atg11 bimE

Genes annotated directly: enables, IEA (4):
- ANIA_00556 (MRX complex nuclease subunit)
- ANIA_07030 (phosphatidylinositol-3-phosphate-binding protein BEM1)
- ANIA_07325 (DNA-directed DNA polymerase delta POL3)
- ANIA_08232 (TATA-binding protein-associated factor TAF6)

Further genes annotated to more specific terms (174):
ANIA_04551, ANIA_01371, ANIA_09526, ANIA_04876, ANIA_06047, ANIA_04889, ANIA_07016, ANIA_07741, ANIA_07450, ANIA_09409, ANIA_08002, erv25, ANIA_04886, ANIA_02861, ANIA_01089, ANIA_04926, ANIA_03034, ANIA_01167, ANIA_03589, atg18, ANIA_05702, ANIA_00317, ANIA_01711, vac8, ANIA_01973,
ANIA_09126, ANIA_04779, ANIA_11164, ANIA_04446, ANIA_08488, ANIA_04033, ANIA_01260, pex20, ANIA_02756, ANIA_01340, ANIA_06067, ANIA_08051, ANIA_00650, sac6, ANIA_03302, ANIA_00809, ANIA_02419, ANIA_05950, teaA, ANIA_03090, tif35, ANIA_03815, ANIA_03029, ANIA_06896, mesA,
ANIA_06086, ANIA_08876, ANIA_02273, ANIA_01462, ANIA_02278, ANIA_00846, cpcB, ANIA_03819, ANIA_10020, ANIA_05705, ANIA_06258, ANIA_10537, gcnE, ANIA_00571, radC, ANIA_08013, ANIA_09413, ANIA_07501, end3, ANIA_08071, ANIA_04963, epl1, ANIA_02247, ANIA_02169, ANIA_01341,
ANIA_07686, ANIA_02751, sconB, ANIA_05215, pan1, grrA, ANIA_04416, pex14, ANIA_08769, ANIA_03935, ANIA_01953, AN10433, mdmB, ANIA_02281, ANIA_00165, ANIA_05453, ANIA_01668, ANIA_04417, ANIA_05736, sec17, ANIA_04639, ANIA_00056, ANIA_00244, ANIA_01700, ANIA_06341,
ANIA_04535, ANIA_05154, ANIA_08222, ANIA_07682, ANIA_07048, ANIA_05570, ANIA_00831, ANIA_09070, ANIA_01154, ANIA_09105, ANIA_01741, ANIA_04632, ANIA_08846, ANIA_05209, ANIA_06893, get1, ANIA_04951, ANIA_07704, ANIA_06868, ANIA_08822, ANIA_02148, ANIA_01351, ANIA_02006, ANIA_05641, ANIA_05100,
yaf9, ANIA_02461, atg2, pbsA, bimA, sfaD, ANIA_08701, ANIA_01188, ANIA_06611, ANIA_05892, ANIA_02447, hsv2, ANIA_01448, aps2, ANIA_05235, ANIA_04406, ANIA_05127, rgsB, ANIA_04919, ANIA_08194, ANIA_10215, pex13, ANIA_10225, phb1, ANIA_01984,
ANIA_05451, creD, palF, ANIA_04602, ANIA_06675, ANIA_02857, ANIA_10213, ANIA_09003, ANIA_02224, gem1, ANIA_03926, ANIA_09405, tlgB, ANIA_05862, ANIA_08795, ANIA_01229, ANIA_00696, sec16, ANIA_08909, ANIA_04207, apyA, digA, ANIA_04804, ANIA_03148

GO term: molecular adaptor activity
The binding activity of a molecule that brings together two or more molecules through a selective, non-covalent, often stoichiometric interaction, permitting those molecules to function in a coordinated way.
Identifier: GO:0060090
Synonyms: binding, bridging
Parent terms: is a molecular_function
Child terms with annotated genes: protein-macromolecule adaptor activity (173); membrane-membrane adaptor activity (5)
